Organism: Mus musculus
Source: miEAA, miRTarBase mature

microRNAs (1):
- mmu-miR-223-3p

microRNA set: Mvp
